TANESPIMYCIN
Homo sapiens, DGIdb

Targets (12):
- AR (androgen receptor): DTC
- CDK4 (cyclin dependent kinase 4): NCI
- GMNN (geminin DNA replication inhibitor): DTC
- HIF1A (hypoxia inducible factor 1 subunit alpha): DTC
- HSP90AA1 (heat shock protein 90 alpha family class A member 1): inhibitor, other/unknown; ChEMBL, DTC, MyCancerGenome, TALC, TTD, TdgClinicalTrial
- HSP90AA2P (heat shock protein 90 alpha family class A member 2, pseudogene): other/unknown; MyCancerGenome
- HSP90AB1 (heat shock protein 90 alpha family class B member 1): inhibitor, other/unknown; ChEMBL, DTC, MyCancerGenome, TdgClinicalTrial
- MTOR (mechanistic target of rapamycin kinase): DTC
- PIK3CA (phosphatidylinositol-4,5-bisphosphate 3-kinase catalytic subunit alpha): NCI
- RET (ret proto-oncogene): NCI
- TP53 (tumor protein p53): JAX-CKB
- XIAP (X-linked inhibitor of apoptosis): NCI
